Organism: Homo sapiens
Source: Enrichr library Cancer Cell Line Encyclopedia
Set type: genes highly expressed in a cancer cell line relative to other lines
Resource: https://portals.broadinstitute.org/ccle/home

Genes (180):
ADTRP, LOC100505783, CRISP2, KHDC1L, TFDP3, LOC100505797, SAGE1, MAGI1-IT1, DUSP18, KMT5A, LINC01465, ZNF781, VAT1L, AOC3, LOC100506368, PICSAR, RASL10A, DHX16, LOC100507193, LOC643085, TUBAL3, MMP9, BET1, LOC100130938, CCL20,
LOC100507077, FLJ31104, LOC401052, LOC100127974, DLGAP1-AS1, GCNA, EOMES, CACNA2D4, PCDHB6, FAM66C, IL1B, GFPT2, GAGE1, C6orf58, REM2, LOC100506252, ZNF470, LRRC8C-DT, LOC100507039, ODAD1, SLC26A8, LOC730184, INGX, PTPRN2, SYCE3,
MIR646HG, LOC100506457, PCDHB7, EFCAB13, LOC100507033, IL31RA, FBXL13, LOC152225, SLC66A1LP, LOC100505478, PIH1D2, TRBV25-1, BRDT, LOC100506288, IQUB, CES1P1, LOC100507594, ADGRE2, LOC100507602, SH2D2A, MUC15, GABRG2, RSPH9, USP35, OGFOD2,
ANO3, LINC00189, LOC100507547, LOC100049716, ARMC12, IFNAR1, LOC100507563, LOC257396, MYH15, APCDD1L, CXCL3, LOC645431, DDX53, TRPM6, MAGEB2, LOC100130428, LOC100507619, VEPH1, VNN1, FNDC11, LOC100506075, ITGA10, LINC00460, FAM90A1, SLC5A12,
CT83, LOC100505908, DSCR8, STC1, KRT79, GRM5, ADARB2, L3MBTL1, TAS2R14, SLC4A7, CAPRIN2, IL33, LOC100506681, LOC729059, LOC339874, LOC100287558, LPIN1, LOC100128176, LOC285084, SUN3, PANX3, LOC100505622, KLRC3, LOC282980, ATG7,
BTG4, SLC45A1, CCDC71L, ARL2, LOC100272217, SOX30, HEATR9, FAM225A, MMP10, LOH12CR2, LRFN5, ETFBKMT, ZNF624, LOC400692, MAGEA10, HORMAD1, PCDHB13, EPHB6, PCDHB11, LOC100130581, KCNJ5-AS1, NETO1, LOC100507600, FMNL3, C11orf65,
SNRNP35, LINC-PINT, A1BG, AGBL2, TRIM39, MTHFD2L, PAFAH1B2, LOC100506731, TNFSF15, LOC100129361, SERPIND1, PCDHB15, TNIP3, KLHL42, COG5, MAGEB3, LOC148824, LOC100505811, KIF25, LOC338758, RSPH4A, NRG2, LOC100505592, CXCL5, FNDC4,
CDCP1, C5orf58, LOC339685, RYR1, LOC100507440

Gene list: NCIH650 LUNG
